liver benign neoplasm
Mus musculus, Rat Genome Database disease ontology annotations

Tumors or cancer of the LIVER.

Identifier: DOID:916
Synonyms: epithelial hepatic and intrahepatic bile duct neoplasm
Parent terms: is a endocrine organ benign neoplasm; is a hepatobiliary benign neoplasm; is a Liver Neoplasms
Child terms with annotated genes: hepatocellular adenoma (18); hemangioma of liver (1); hepatic angiomyolipoma (1)
Evidence codes: IDA direct assay; IMP mutant phenotype; ISO sequence orthology

Genes annotated directly (16):
- Nqo1 (NAD(P)H dehydrogenase, quinone 1): ISO PMID:24418717
- Il10 (interleukin 10): treatment, ISO PMID:25168696
- Tut4 (terminal uridylyl transferase 4): ISO PMID:24056962
- Cdkn1a (cyclin dependent kinase inhibitor 1A): ISO PMID:23890812
- Met (met proto-oncogene, receptor tyrosine kinase): onset, ISO PMID:11956651
- Map2k3 (mitogen-activated protein kinase kinase 3): ISO PMID:24233520
- Apobec1 (apolipoprotein B mRNA editing enzyme, catalytic polypeptide 1): ISO PMID:9633945
- Eif4g2 (eukaryotic translation initiation factor 4, gamma 2): IDA PMID:9633945
- Aldob (aldolase B, fructose-bisphosphate): ISO PMID:8264573
- H2ax (H2A.X variant histone): treatment, ISO PMID:23474136
- Cbx7 (chromobox 7): IMP PMID:22214847
- Col1a1 (collagen, type I, alpha 1): onset, ISO PMID:21295105
- Ttpa (tocopherol (alpha) transfer protein): ISO PMID:9178827
- Kmt5c (lysine methyltransferase 5C): disease progression, ISO PMID:16497704
- Hspa4 (heat shock protein family A (Hsp70) member 4): ISO PMID:22213170
- Mthfr (methylenetetrahydrofolate reductase): onset, ISO PMID:22213190

Further genes annotated to more specific terms (20):
A2m Carm1 Cdkn1b Ctnnb1 Cyp2e1 Hnf1a Hp Hras Kras Map3k8 Mki67 Nf1 Nr1h4 Nr1i3 Pten Ptpn11 Tmem70 Tsc2 Ube2e2 Unc45a
